Set: MACF1
Species: Homo sapiens
Database: Enrichr library Enrichr Submissions TF-Gene Coocurrence
Set type: genes that most often occur with a transcription factor in gene lists submitted by users
Resource: http://amp.pharm.mssm.edu/Enrichr

Genes (299):
ABCA1, ABLIM1, ACLY, ACTB, ACTG1, ACTN1, ACTN4, ADD3, AFDN, AFF4, AHNAK, AKAP12, AKAP13, AKAP9, ALDOA, ANK2, ANK3, ANKRD11, ANKRD17, ANXA1, ANXA2, APBB2, APC, APLP2, APP,
ARHGAP21, ARHGEF12, ARID1A, ARID5B, ARL4C, ASAP1, ASH1L, ATP1A1, ATP1B1, ATP2A2, ATP2B1, ATP2B4, ATRX, ATXN1, AURKB, BCLAF1, BHLHE40, BIRC6, BPTF, CALD1, CANX, CAPN2, CAV1, CCDC88A, CCND1,
CD44, CDC42BPA, CDK6, CDKN1A, CELF2, CELSR1, CEMIP2, CHD2, CHD4, CHD6, CHD7, CHD9, CLIC4, CLSTN1, CLTC, COL4A1, COL4A2, CREBBP, CRIM1, CSRP1, CTDSP2, CTNNA1, CTNNB1, CTNND1, CTSB,
CTTN, CUX1, DDIT4, DDR2, DDX17, DDX3X, DDX5, DLC1, DNMT1, DOCK9, DPYSL2, DST, DYNC1H1, EEF1A1, EEF2, EGFR, EGR1, EIF3A, EIF4A2, EIF4G1, EIF4G2, EIF4G3, ENAH, ENO1, EPRS1,
ERBIN, ETS1, EZR, FASN, FAT1, FGFR1, FLNA, FLNB, FN1, FNDC3B, FOS, FOXP1, FRYL, FYN, GAPDH, GNAI2, GNAS, GOLGA4, GOLGB1, GPI, GSN, HERC1, HHAT, HIF1A, HIPK2,
HNRNPA2B1, HNRNPH1, HNRNPU, HOOK1, HOOK2, HSP90AA1, HSP90AB1, HSP90B1, HSPA4, HSPA5, HSPA8, HSPG2, HUWE1, IGF1R, IGF2R, IL6ST, IQGAP1, ITGA6, ITGB1, ITGB5, ITM2C, ITPR1, ITPR2, JMJD1C, JUN,
KAT6B, KIAA1217, KIF1B, KIF5B, KLF6, KMT2A, KMT2C, KTN1, LAMC1, LDHA, LIMA1, LMNA, LMO7, LPP, LRIG1, LRP1, LRRFIP1, MALAT1, MAP1B, MAP4, MAP4K4, MARCKS, MAST4, MATR3, MBNL1,
MDN1, MEF2C, MKI67, MPRIP, MSN, MYC, MYCBP2, MYH10, MYH9, MYO10, MYO18A, MYO1B, MYO5A, MYOF, NAP1L1, NAV1, NAV2, NCOA3, NCOR1, NCOR2, NDRG1, NEDD4L, NF1, NFAT5, NFIA,
NFIB, NIPBL, NOTCH2, NR3C1, NUCLEOLIN, NUMA1, PABPC1, PALLD, PCM1, PDE4DIP, PDLIM5, PDPK1, PICALM, PIK3R1, PKM, PKN1, PLEC, POLR1G, PPP1R12A, PRKCSH, PRKDC, PRNP, PRRC2B, PRRC2C, PSAP,
PTK2, PTPRF, PXDN, RAI14, RANBP2, RERE, RNF213, ROCK2, RRBP1, RTN4, SF3B1, SFPQ, SGK1, SH3PXD2A, SLC38A2, SMAD3, SMARCA2, SMG1, SON, SORBS1, SORBS2, SPAG9, SPARC, SPEN, SPTAN1,
SPTBN1, SRRM2, STAT1, STAT3, STMN1, SVIL, SYNE1, SYNE2, TACC1, TCF4, TGFBR2, THBS1, THRAP3, TIMP2, TJP1, TLN1, TNC, TNIK, TNRC6B, TNS1, TNS3, TOP2A, TPM1, TPM4, TPR,
TRAF3, TRIO, TRIP12, TUBB, TXNIP, UBR4, UBR5, USP34, USP9X, UTRN, VCAN, VCL, VIM, VPS13C, VPS13D, WDFY3, WNK1, YWHAZ, ZBTB20, ZEB2, ZFHX3, ZFP36L1, ZMIZ1, ZMYND8
